dihydroorotate dehydrogenase activity
Caenorhabditis elegans, Gene Ontology annotations

Catalysis of the reaction: (S)-dihydroorotate + A = AH(2) + orotate.

Identifier: GO:0004152
Parent terms: is a oxidoreductase activity, acting on the CH-CH group of donors
Child terms with annotated genes: dihydroorotate dehydrogenase (quinone) activity (1)
Aspect: molecular function
Evidence codes: IBA biological aspect of ancestor; IEA electronic annotation

Genes annotated directly (1):
- dhod-1 (Dihydroorotate dehydrogenase (quinone), mitochondrial): enables, IEA; IBA
